Relations of Homo sapiens KLK9 in curated interaction databases, through Pathway Commons

KLK9 interacts with APP (BioGRID) [PMID 21832049]; BAG4 (IntAct/BioGRID) [PMID 25640309]; BRMS1 (IntAct/BioGRID) [PMID 25640309]; CASP8 (IntAct/BioGRID) [PMID 25640309]; CCND1 (IntAct/BioGRID) [PMID 25640309]; CCR1 (BioGRID) [PMID 33961781]; CHEK2 (IntAct/BioGRID) [PMID 25640309]; ESR1 (IntAct/BioGRID) [PMID 25640309]; ESR2 (IntAct/BioGRID) [PMID 25640309]; NRBP1 (BioGRID) [PMID 33961781]; P2RX6 (BioGRID) [PMID 33961781]; PAX2 (IntAct/BioGRID) [PMID 25640309]; POTEE (BioGRID) [PMID 33961781]; PTPRJ (IntAct/BioGRID) [PMID 25640309]; SLC25A6 (BioGRID) [PMID 33961781]; SSUH2 (BioGRID) [PMID 33961781]; STX17 (BioGRID) [PMID 33961781]; TGFB1 (IntAct/BioGRID) [PMID 25640309].